Organism: Caenorhabditis elegans
Source: WormEnrichr library PPI Hubs BioGRID 2018
Set type: interaction partners of the named gene

Genes (19):
edc-3, skr-2, T26H5.4, zfp-3, cutl-14, dsh-2, pdr-1, nhr-113, srd-30, C06A5.3, zen-4, rpl-8, tmem-131, F14F9.4, smd-1, let-49, F46H5.3, mex-1, D1054.9

Gene list: cgh-1
